# Afibrinogenemia

Organism: Homo sapiens
Source: DisGeNET, all sources
Class: Disease or Syndrome

Score 0.3 or more (4):
FGG, FGB, FGA, ABCB11

Score below 0.1, mostly text-mined (5):
FCGRT, F9, CFH, CFI, PC

UMLS: C0001733
